Organism: Macaca mulatta
Source: Gene Ontology annotations
Aspect: biological process
Evidence codes: IBA biological aspect of ancestor; IEA electronic annotation

Genes annotated directly (1):
- C3H21orf91 (chromosome 3 C21orf91 homolog): involved in, IBA; IEA

Genes annotated directly: involved in, IEA (8):
- DLG5 (discs large MAGUK scaffold protein 5)
- LLPH (LLP homolog, long-term synaptic facilitation factor)
- SHANK3 (SH3 and multiple ankyrin repeat domains 3)
- NEURL1 (neuralized E3 ubiquitin protein ligase 1)
- CAMK1 (calcium/calmodulin dependent protein kinase I)
- NLGN1 (neuroligin 1)
- PSEN1 (presenilin 1)
- FOXO6 (forkhead box O6)

Further genes annotated to more specific terms (7):
RELN GPRASP3 CAPRIN1 CAPRIN2 PAFAH1B1 CUX2 DBN1

GO term: positive regulation of dendritic spine development
Any process that increases the rate, frequency, or extent of dendritic spine development, the process whose specific outcome is the progression of the dendritic spine over time, from its formation to the mature structure.
Identifier: GO:0060999
Parent terms: is a positive regulation of developmental process; is a regulation of dendritic spine development
Regulates: positively regulates dendritic spine development
Child terms with annotated genes: positive regulation of dendritic spine morphogenesis (7)
